GO term: motor neuron migration
Species: Macaca mulatta
Database: Gene Ontology annotations
Description: The orderly movement of a motor neuron from one site to another. A motor neuron is an efferent neuron that passes from the central nervous system or a ganglion toward or to a muscle and conducts an impulse that causes movement.
Identifier: GO:0097475
Parent terms: is a neuron migration
Child terms with annotated genes: spinal cord motor neuron migration (2)
Aspect: biological process
Evidence codes: IEA electronic annotation

Genes annotated directly (1):
- VEGFA (vascular endothelial growth factor A): involved in, IEA

Further genes annotated to more specific terms (2):
LHX1, RELN
